# Idiopathic bronchiectasis

Organism: Homo sapiens
Source: Orphanet rare diseases and associated genes

Idiopathic bronchiectasis (IB) is a progressive lung disease characterized by chronic dilation of the bronchi and destruction of the bronchial walls in the absence of any underlying cause (such as post infectious disease, aspiration, immunodeficiency, congenital abnormalities and ciliary anomalies).

Associated genes (4):
- SCNN1B (sodium channel epithelial 1 subunit beta): disease-causing germline mutation(s), PMID:21658649 PMID:18507830
- SCNN1G (sodium channel epithelial 1 subunit gamma): disease-causing germline mutation(s), PMID:21658649 PMID:18507830
- CFTR (CF transmembrane conductance regulator): candidate gene tested, (not yet assessed) PMID:23781395 PMID:25797027
- SCNN1A (sodium channel epithelial 1 subunit alpha): disease-causing germline mutation(s), PMID:19462466

Identifier: ORPHA:60033
Parent terms: is a Rare genetic respiratory disease; is a Rare pulmonary disease
